exoribonuclease activity
Homo sapiens, Harmonizome dataset GO Molecular Function Annotations 2015

Catalysis of the sequential cleavage of mononucleotides from a free 5' or 3' terminus of an RNA molecule. (Gene Ontology, GO_0004532)

Link: http://amigo.geneontology.org/amigo/term/GO:0004532
Set type: molecular function

Genes (33):
CNOT1 CNOT2 CNOT6 CNOT6L CNOT7 CNOT8 DCP2 DIS3 DIS3L DIS3L2 ERI1 ERI2 ERI3 EXOSC1 EXOSC10 EXOSC2 EXOSC3 EXOSC4 EXOSC5 EXOSC6 EXOSC7 EXOSC8 EXOSC9 ISG20 NOCT
PAN2 PAN3 PARN PDE12 PNPT1 REXO2 USB1 XRN2
